Compound: ANTIBIOTIC
Species: Homo sapiens
Database: DGIdb

Targets (17):
- BDNF (brain derived neurotrophic factor): NCI
- CTLA4 (cytotoxic T-lymphocyte associated protein 4): NCI
- CXCL10 (C-X-C motif chemokine ligand 10): NCI
- FOS (Fos proto-oncogene, AP-1 transcription factor subunit): NCI
- FST (follistatin): NCI
- GGT1 (gamma-glutamyltransferase 1): NCI
- HMGB1 (high mobility group box 1): NCI
- HRAS (HRas proto-oncogene, GTPase): NCI
- HSPA8 (heat shock protein family A (Hsp70) member 8): NCI
- ITGB2 (integrin subunit beta 2): NCI
- KCNE1 (potassium voltage-gated channel subfamily E regulatory subunit 1): PharmGKB
- LDLR (low density lipoprotein receptor): NCI
- MYC (MYC proto-oncogene, bHLH transcription factor): NCI
- NOS1 (nitric oxide synthase 1): NCI
- PLAU (plasminogen activator, urokinase): NCI
- SDHB (succinate dehydrogenase complex iron sulfur subunit B): NCI
- SOD2 (superoxide dismutase 2): PharmGKB
